Phenotype: decreased pruritus
Species: Mus musculus
Database: Mouse Genome Informatics, Mammalian Phenotype annotations of single-gene genotypes
Description: absence or decreased intensity of an uncomfortable sensation resulting from irritation of the skin or mucous membranes that evokes the desire or reflex to rub or scratch
Identifier: MP:0010073
Synonyms: decreased itch response; decreased itchiness
Parent terms: is a abnormal pruritus

Genes whose perturbation gives this phenotype (6):
- Il31 (interleukin 31): Il31<tm1.1Snak>/Il31<tm1.1Snak> PMID:29703903
- Tac2 (tachykinin 2): Tac2<em1Ysfk>/Tac2<em1Ysfk> PMID:31405606; Tac2<em2Ysfk>/Tac2<em2Ysfk> PMID:31405606
- Naaa (N-acylethanolamine acid amidase): Naaa<tm1a(KOMP)Wtsi>/Naaa<tm1a(KOMP)Wtsi> PMID:29054595
- Mrgprx1 (MAS-related GPR, member X1): Mrgprx1<em1Cao>/Mrgprx1<em1Cao> PMID:33358893
- Trpv1 (transient receptor potential cation channel, subfamily V, member 1): Trpv1<tm1Jul>/Trpv1<tm1Jul> PMID:33358893
- Entpd3 (ectonucleoside triphosphate diphosphohydrolase 3): Entpd3<tm1.1Mjz>/Entpd3<tm1.1Mjz> PMID:25717362
